Disease: Legionnaires' disease
Species: Caenorhabditis elegans
Database: Alliance of Genome Resources disease annotations
Description: A legionellosis that is characterized by severe form of infection producing pneumonia. Symptoms include fever, chills, and cough.
Identifier: DOID:10457
Synonyms: infection by Legionella pneumophilia; legionella; legionella pneumonia; Legionella pneumophila Infection; Legionella pneumophila Infections; legionnaire's disease
Parent terms: is a legionellosis; is a bacterial pneumonia
Evidence codes: IEA electronic annotation

Associated genes (1):
- adah-1 (adenosine deaminase): marker via orthology, IEA based on ADA (Hsa)
